Organism: Homo sapiens
Source: Human Phenotype Ontology gene annotations

Genes with this phenotype in their diseases (6):
- BCKDHB (branched chain keto acid dehydrogenase E1 subunit beta): maple syrup urine disease type 1B (OMIM:620698, 3/3)
- MCCC2 (methylcrotonyl-CoA carboxylase subunit 2): 3-methylcrotonyl-CoA carboxylase 2 deficiency (OMIM:210210, 2/5)
- ATP5F1B (ATP synthase F1 subunit beta): hypermetabolism due to uncoupled mitochondrial oxidative phosphorylation 2 (OMIM:620085, 2/2)
- MCCC1 (methylcrotonyl-CoA carboxylase subunit 1): 3-methylcrotonyl-CoA carboxylase 1 deficiency (OMIM:210200, 1/1)
- PPM1K (protein phosphatase, Mg2+/Mn2+ dependent 1K): maple syrup urine disease, mild variant (OMIM:615135, 1/1)
- BCAT2 (branched chain amino acid transaminase 2): hypervalinemia and hyperleucine-isoleucinemia (OMIM:618850, 1/1)

Phenotype: Hyperleucinemia
The concentration of leucine in the blood circulation is above the upper limit of normal.
Identifier: HP:0010911
Synonyms: Elevated leucine concentration; Elevated leucine level; Elevated leucine level in blood; High blood leucine concentration; Increased leucine concentration; Increased leucine level
Parent terms: is a Abnormal circulating leucine concentration
